GO term: U1 snRNP
Species: Bos taurus
Database: Gene Ontology annotations
Description: A ribonucleoprotein complex that contains small nuclear RNA U1, a heptameric ring of Sm proteins, as well as several proteins that are unique to the U1 snRNP, most of which remain associated with the U1 snRNA both while the U1 snRNP is free or assembled into a series of spliceosomal complexes.
Identifier: GO:0005685
Synonyms: snRNP U1
Parent terms: is a spliceosomal snRNP complex
Aspect: cellular component
Evidence codes: IBA biological aspect of ancestor; IEA electronic annotation; ISS sequence or structural similarity

Genes annotated directly (8):
- LOC112442676 (small nuclear ribonucleoprotein E-like): part of, IBA; IEA
- LUC7L (LUC7 like): part of, IEA; IBA
- LUC7L3 (LUC7 like 3 pre-mRNA splicing factor): part of, IEA; IBA
- SNRPB (small nuclear ribonucleoprotein polypeptides B and B1): part of, IBA; IEA; ISS
- SNRPC (small nuclear ribonucleoprotein polypeptide C): part of, IEA; ISS; IBA
- SNRPD1 (small nuclear ribonucleoprotein D1 polypeptide): part of, IBA; ISS
- SNRPE (small nuclear ribonucleoprotein polypeptide E): part of, ISS; IBA
- SNRPG (small nuclear ribonucleoprotein polypeptide G): part of, ISS; IBA

Genes annotated directly: part of, IEA (7):
LUC7L2, Bos taurus (cattle) U1 spliceosomal RNA (ENSBTAG00000045364.2), Bos taurus (cattle) U1 spliceosomal RNA (ENSBTAG00000064858.1), F1ME11, A0A3Q1M0D1, A0ABI0NQ32, Bos taurus (cattle) U1 spliceosomal RNA (ENSBTAG00000044742.2)

Genes annotated directly: part of, IBA (5):
- SNRPN (small nuclear ribonucleoprotein polypeptide N)
- PRPF40A (pre-mRNA processing factor 40 homolog A)
- LOC107131530 (small nuclear ribonucleoprotein F)
- LOC107132556 (small nuclear ribonucleoprotein G-like)
- SNRPB2 (small nuclear ribonucleoprotein polypeptide B2)

Genes annotated directly: part of, ISS; IBA; IEA (4):
SNRPA, SNRPD2, SNRNP70, SNRPF

Complexes and other annotated entities (2):
- lncRNA (ENSBTAG00000061774.1): part of, IEA
- lncRNA (ENSBTAG00000063660.1): part of, IEA
